Organism: Homo sapiens
Source: Probes & Drugs

Targets (13):
- ACHE (acetylcholinesterase (Yt blood group)): cellular pActivity 5.16
- ADRA2A (adrenoceptor alpha 2A): cellular pActivity 5.65
- CYP2D6 (cytochrome P450 family 2 subfamily D member 6 (gene/pseudogene)): cellular pActivity 6.52
- FABI: biochemical pActivity 4.12
- HTR2A (5-hydroxytryptamine receptor 2A): biochemical pActivity 4.66
- KCNH2 (potassium voltage-gated channel subfamily H member 2): modulator
- LMNA (lamin A/C): biochemical pActivity 4.7
- NR1I2 (nuclear receptor subfamily 1 group I member 2): biochemical pActivity 4.7
- REP: biochemical pActivity 5.27
- SIGMAR1 (sigma receptor chaperone 1): cellular pActivity 5.59
- SLC6A2 (solute carrier family 6 member 2): cellular pActivity 5.41
- SLC6A4 (solute carrier family 6 member 4): cellular pActivity 5.98
- SQLE (squalene epoxidase): inhibitor

Compound: BUTENAFINE
